Disease: malignant hypertension
Species: Danio rerio
Database: Alliance of Genome Resources disease annotations
Description: A hypertension that is characterized by rapid onset of extremely high blood pressure.
Identifier: DOID:10824
Parent terms: is a hypertension
Child terms with annotated genes: malignant hypertensive renal disease (5); malignant secondary hypertension (5)
Evidence codes: IEA electronic annotation

Associated genes (2):
- adma (adrenomedullin a): marker via orthology, IEA based on ADM (Hsa)
- admb (adrenomedullin b): marker via orthology, IEA based on ADM (Hsa)

Further genes annotated to more specific terms (5):
slc9a3.1 prkg2 nherf1b nherf1a slc9a3.2
